# NONHSAG001478

Organism: Homo sapiens
Source: miEAA, NPInter mature

microRNAs (8):
- hsa-miR-10a-3p
- hsa-miR-10b-3p
- hsa-miR-125a-3p
- hsa-miR-125b-5p
- hsa-miR-145-3p
- hsa-miR-4319
- hsa-miR-489-3p
- hsa-miR-5195-3p
